chromatin silencing at rDNA (GO:0000183)
Saccharomyces cerevisiae, YeastEnrichr library GO Biological Process 2018

Set type: genes annotated to a Gene Ontology biological process

Genes (22):
TOP1, NNT1, FOB1, PAF1, SIR2, ZDS2, IRS4, SPT10, NSI1, ESA1, JHD2, NPT1, ISW2, LRS4, ADA2, DOT6, FUN30, NET1, SPT21, PNC1, TOF2, HST2
